# dicarboxylic acid transmembrane transporter activity

Organism: Canis lupus familiaris
Source: Gene Ontology annotations
Aspect: molecular function
Evidence codes: IEA electronic annotation

Enables the transfer of dicarboxylic acids from one side of a membrane to the other. A dicarboxylic acid is an organic acid with two COOH groups.

Genes annotated directly (1):
- SLC25A10 (solute carrier family 25 member 10): enables, IEA

Further genes annotated to more specific terms (50):
- GRID2 (glutamate ionotropic receptor delta type subunit 2)
- SLC13A2 (solute carrier family 13 member 2)
- SLC25A22 (solute carrier family 25 member 22)
- SLC25A18 (solute carrier family 25 member 18)
- SLC25A12 (solute carrier family 25 member 12)
- GRIK5 (glutamate ionotropic receptor kainate type subunit 5)
- SLC1A2 (solute carrier family 1 member 2)
- UCP2 (uncoupling protein 2)
- SLC13A5 (solute carrier family 13 member 5)
- SLC25A13 (solute carrier family 25 member 13)
- CELSR3 (cadherin EGF LAG seven-pass G-type receptor 3)
- ABCC2 (ATP binding cassette subfamily C member 2)
- SLC26A4 (solute carrier family 26 member 4)
- GRIA1 (glutamate ionotropic receptor AMPA type subunit 1)
- SLC1A3 (solute carrier family 1 member 3)
- SLC1A4 (solute carrier family 1 member 4)
- SLC26A2 (solute carrier family 26 member 2)
- SLC38A6 (solute carrier family 38 member 6)
- GRIN2C (glutamate ionotropic receptor NMDA type subunit 2C)
- GRIA2 (glutamate ionotropic receptor AMPA type subunit 2)
- GRIA3 (glutamate ionotropic receptor AMPA type subunit 3)
- GRIN1 (glutamate ionotropic receptor NMDA type subunit 1)
- GRIK2 (glutamate ionotropic receptor kainate type subunit 2)
- GRIN3B (glutamate ionotropic receptor NMDA type subunit 3B)
- SLC13A3 (solute carrier family 13 member 3)
- GRIN3A (glutamate ionotropic receptor NMDA type subunit 3A)
- SLC22A6 (solute carrier family 22 member 6)
- SLC19A1 (solute carrier family 19 member 1)
- SLC25A11 (solute carrier family 25 member 11)
- GRIN2D (glutamate ionotropic receptor NMDA type subunit 2D)
- SLC26A9 (solute carrier family 26 member 9)
- SLC1A1 (solute carrier family 1 member 1)
- SLC1A7 (solute carrier family 1 member 7)
- SLC17A6 (solute carrier family 17 member 6)
- GRIN2A (glutamate ionotropic receptor NMDA type subunit 2A)
- GRID1 (glutamate ionotropic receptor delta type subunit 1)
- SLC25A21 (solute carrier family 25 member 21)
- SLC26A1 (solute carrier family 26 member 1)
- SLC1A5 (solute carrier family 1 member 5)
- SLC46A1 (solute carrier family 46 member 1)
- SLC26A8 (solute carrier family 26 member 8)
- SLC17A7 (solute carrier family 17 member 7)
- GRIN2B (glutamate ionotropic receptor NMDA type subunit 2B)
- A0A8I3NC10
- SLC26A7 (solute carrier family 26 member 7)
- SLC26A5 (solute carrier family 26 member 5)
- GRIK3 (glutamate ionotropic receptor kainate type subunit 3)
- SLC17A8 (solute carrier family 17 member 8)
- SLC1A6 (solute carrier family 1 member 6)
- SLC26A10 (solute carrier family 26 member 10)

Identifier: GO:0005310
Parent terms: is a carboxylic acid transmembrane transporter activity
Child terms with annotated genes: 3-sulfino-L-alanine: proton, glutamate antiporter activity (1); glutamate-gated receptor activity (15); L-glutamate transmembrane transporter activity (16); folic acid transmembrane transporter activity (2); bilirubin transmembrane transporter activity (1); alpha-ketoglutarate transmembrane transporter activity (4); methotrexate transmembrane transporter activity (1); C4-dicarboxylate transmembrane transporter activity (15); sodium:dicarboxylate symporter activity (8); oxalate transmembrane transporter activity (9)
